Organism: Aspergillus nidulans FGSC A4
Source: Gene Ontology annotations
Aspect: cellular component
Evidence codes: IBA biological aspect of ancestor; IDA direct assay; IEA electronic annotation

Genes annotated directly (1):
- ANIA_10200 (rRNA-binding ribosome biosynthesis protein RPF2): part of, IDA PMID:26117542

Genes annotated directly: part of, IEA (12):
ANIA_04560 ANIA_05865 nop7 ANIA_08073 tif6 ANIA_01666 spb4 ANIA_10055 nop16 ANIA_01215 ANIA_00946 drs1

Genes annotated directly: part of, IBA (7):
- ANIA_00074 (EBP2 family rRNA-processing protein)
- ANIA_01875 (putative C2H2 finger domain protein)
- ANIA_04232 (Brix domain-containing protein)
- ANIA_08834 (rRNA-binding ribosome biosynthesis protein RPF1)
- dbp10
- loc1 (protein loc1)
- nsa2

Genes annotated directly: part of, IBA; IEA (7):
ANIA_06612, ANIA_06902, ANIA_08491, erb1, has1, spb1, ytm1

GO term: preribosome, large subunit precursor
A preribosomal complex consisting of 27SA, 27SB, and/or 7S pre-rRNA, 5S rRNA, ribosomal proteins including late-associating large subunit proteins, and associated proteins; a precursor of the eukaryotic cytoplasmic large ribosomal subunit.
Identifier: GO:0030687
Parent terms: is a preribosome
Child terms with annotated genes: Noc1p-Noc2p complex (1); Noc2p-Noc3p complex (1)
